Organism: Danio rerio
Source: Gene Ontology annotations
Aspect: cellular component
Evidence codes: IBA biological aspect of ancestor; IDA direct assay; IEA electronic annotation; ISS sequence or structural similarity

Genes annotated directly (4):
- popdc1 (popeye domain cAMP effector 1): is active in, IBA | located in, IDA PMID:26642364; ISS; IEA
- sgcd (sarcoglycan, delta (dystrophin-associated glycoprotein)): located in, IDA PMID:15707578; IEA
- sgcg (sarcoglycan, gamma): is active in, IBA | located in, IDA PMID:12659844; IEA
- smpd4 (sphingomyelin phosphodiesterase 4): located in, ISS; IEA

Genes annotated directly: located in, IEA (22):
slmapa, slc2a11a, slc2a9l1, aqp4, cacna1c, cib2, cacnb2a, kcnb1, slc2a1c, cdh2, cacng1b, pkd2, slc2a3b, nos1, stac, zmp:0000000625, stac3, sgce, slc2a3a, cacnb1, slc2a5, cacna1sa

Genes annotated directly: is active in, IBA | located in, IEA (4):
popdc2, desma, pgm5, dmd

Genes annotated directly: is active in, IBA (5):
- cav1 (caveolin 1)
- plecb (plectin b)
- ryr1b (ryanodine receptor 1b (skeletal))
- slc8a3 (solute carrier family 8 member 3)
- synm (synemin, intermediate filament protein)

Further genes annotated to more specific terms (8):
- ank3a (ankyrin 3a)
- ank2a (ankyrin 2a, neuronal)
- cacng6b (calcium voltage-gated channel auxiliary subunit gamma 6b)
- ank2b (ankyrin 2b, neuronal)
- ank3b (ankyrin 3b)
- bin1a (bridging integrator 1a)
- dysf (dysferlin, limb girdle muscular dystrophy 2B (autosomal recessive))
- stbd1 (starch binding domain 1)

GO term: sarcolemma
The outer membrane of a muscle cell, consisting of the plasma membrane, a covering basement membrane (about 100 nm thick and sometimes common to more than one fiber), and the associated loose network of collagen fibers.
Identifier: GO:0042383
Parent terms: is a plasma membrane
Child terms with annotated genes: T-tubule (11)
